Organism: Homo sapiens
Source: ChEA3 tissue library, endocrine glands
Content: genes co-expressed with the factor in samples of this tissue

Co-expressed genes (300):
FRMD1, AC068044.1, PCDHA5, RP11-231P20.2, STYX, FAM9C, FCAR, RRN3P3, ZNF345, MSI1, TNFRSF9, IL5RA, AC079753.4, VAV1, AC074019.2, AC110926.4, ZNF570, TMEM216, ALG14, XXBAC-BCX105G6.12, HES2, ZBTB8A, RP11-6K23.1, NACA4P, AFMID,
TTPAL, DNAH9, MTND4P30, SCRG1, SLC25A34, LGSN, GPR26, SLC4A1, FGF8, STMND1, ATCAY, RUNDC3A, SVBP, ASB11, THAP5, ZNF99, TUBBP6, SLC3A1, RP11-79P5.3, RP11-44F14.1, TVP23A, MED18, GPR155, CCDC34, CFAP418,
RP11-864G5.1, PMS2P2, RP11-507M3.1, CABYR, EIF2S2P4, CCDC162P, HMGN2P17, ZNF285, RP11-104D3.2, RPS23P8, ITGA10, FCF1, ASPSCR1, LLNLF-187D8.1, WDR12, FADS6, CDC20B, HSPB9, FOXD2, QTRT2, RADIL, RSPH10B, GABPB1, SLA2, RSPH10B2,
ZNF747, SFI1, TFDP2, RAD52, ZNF326, FLACC1, BNIP3L, NDUFS8, PLIN5, GPLD1, PRAM1, MYCBPAP, GALNT6, RP11-617J18.1, RPUSD2, NKAP, RP13-93L13.2, NOX4, COQ5, STX1B, RPL6P27, TRIM6, TBXA2R, CCDC200, SPDYA,
TRIM58, MYLK3, SLC17A8, RPSAP17, DOCK8-AS1, PTCD2, TPSB2, E2F2, C17orf75, C2orf80, RP11-166B2.1, MSX1, AC008264.4, LIN37, EFCAB3, ACKR2, HOXA7, SYNPO2L, SEPTIN14, DDX43, CTSV, SCAI, RPL5P6, AKR1D1, GTSE1,
TRIM13, IHO1, AC098614.2, RP11-849H4.2, CTD-2179L22.1, RPS2P46, GP2, FIS1, EXOSC6, ZNF100, PCDHB2, SPIN4, ZNF732, MS4A10, CHCHD6, RP11-409K15.1, ZNF70, HMGN2P27, TST, RP11-972K6.1, RP11-820K3.2, RP11-272G22.2, RP11-277B15.1, MTCO2P15, RP11-570P14.1,
RP11-555K12.2, PEX11B, RP11-211N8.3, CSPG4P12, TUBB7P, PLA2G4D, CEP126, NINJ2, RP11-509M23.1, PTTG2, DEPDC5, SPSB4, PCDHA9, EMX2, CDC20P1, AC090804.1, HBQ1, MRPL50P2, ZNF749, TPCN2, EMC3-AS1, DAZAP2P1, RPL21P28, ZNF578, GTPBP10,
RGPD4, USHBP1, ERP29P1, CCDC28B, SPINK1, RPL21P131, IFI35, TUBBP10, OPA3, ACSL6, REEP1, RP11-557J10.3, RPS2P35, CRYBB2, TUBGCP4, HS3ST3B1, CCDC28A-AS1, TRAPPC2, KLHL30, UBBP1, AC063976.7, HTATSF1P1, ZNF688, LRRD1, CDK4P1,
NOG, RPL29P33, FAU, RP11-196I18.3, RFC2, AFG2A, TP53RK, ZNF716, RMI2, TRMT61B, RP11-364L4.1, PCLAF, LSM5, ICAM4, SLC7A14, ZNF791, ARID5B, RPS2P52, SLC25A37, ZNF619, CTD-2547L16.3, ZYG11A, H4C15, HMGN1P14, EEF1A1P42,
MYO15A, MKRN9P, PMS2P5, OSR2, ZNF43, ZNF611, EXOSC3, GPR85, TENT5C, NPM1P39, TAS2R4, KCTD21, LMOD3, RNASE10, TAT, RAB26, SENP3-EIF4A1, RDH5, THG1L, EXOSC3P1, CTD-2192J16.24, H2AC1, NR6A1, KLLN, EPM2A,
ARL5C, SENP2, RHOH, MIGA2, RPAIN, RP4-673D20.3, SLC25A48, CYP3A43, INHBE, PPM1N, CLNK, OTX1, CRYZL1, ONECUT1, BLOC1S4, ATG10, RP11-310N16.1, RAD9B, OTC, CNGA1, C9orf78, FAAP24, PTPN22, PHACTR1, LRFN1,
CTD-2583A14.9, RP11-82H13.2, RHOJ, LPIN3, PATE4, LUZP4, MRPL30, MTCO1P25, MOCS3, PRAME, TTC9C, CDKN2D, CDKL1, MOB1B, RP11-15G8.1, RP3-486I3.4, PNLIPRP1, CDC20, RP11-722G7.1, CPEB1, TMEM170A, ZNF329, ZNF19, OMD, RP11-290O12.1

Transcription factor: ZNF566 (zinc finger protein 566)
